Organism: Homo sapiens
Source: DisGeNET, curated associations
Class: Neoplastic Process

Associated genes (9):
- CTNNB1 (catenin beta 1): score 0.33; ORPHANET; 1 papers
- TP53 (tumor protein p53): score 0.33; ORPHANET; 1 papers
- AXIN1 (axin 1): score 0.31; ORPHANET; 1 papers
- CASP8 (caspase 8): score 0.30; ORPHANET; 1 papers
- EGF (epidermal growth factor): score 0.30; ORPHANET; 1 papers
- PDGFRL (platelet derived growth factor receptor like): score 0.30; ORPHANET; 2 papers
- PIK3CA (phosphatidylinositol-4,5-bisphosphate 3-kinase catalytic subunit alpha): score 0.30; ORPHANET; 1 papers
- TSC1 (TSC complex subunit 1): score 0.30; ORPHANET; 1 papers
- TSC2 (TSC complex subunit 2): score 0.30; ORPHANET; 1 papers

Disease: Adult Hepatocellular Carcinoma
UMLS: C0279607
